GO term: random inactivation of X chromosome
Species: Mus musculus
Database: Gene Ontology annotations
Description: Compensating for the two-fold variation in X-chromosome:autosome ratios between sexes by a global inactivation of all, or most of, the genes on either the paternal or maternal X-chromosome in the XX sex.
Identifier: GO:0060816
Parent terms: is a dosage compensation by inactivation of X chromosome
Aspect: biological process
Evidence codes: IBA biological aspect of ancestor; IDA direct assay; IEA electronic annotation; IGI genetic interaction; IMP mutant phenotype; ISO sequence orthology; TAS traceable author statement

Genes annotated directly (14):
- Ctcf (CCCTC-binding factor): acts upstream of or within, TAS PMID:11743158
- Cdyl (chromodomain protein, Y chromosome-like): involved in, IDA PMID:24144980
- Spen (spen family transcription repressor): involved in, IMP PMID:25915022; IEA; ISO
- Pcgf5 (polycomb group ring finger 5): involved in, IMP PMID:28596365
- Pcgf3 (polycomb group ring finger 3): involved in, IMP PMID:28596365
- Hnrnpu (heterogeneous nuclear ribonucleoprotein U): involved in, IMP PMID:25915022; IEA; ISO
- Suz12 (SUZ12 polycomb repressive complex 2 subunit): acts upstream of or within, IMP PMID:27892467
- Ncor2 (nuclear receptor co-repressor 2): involved in, IMP PMID:25915022
- Hnrnpk (heterogeneous nuclear ribonucleoprotein K): involved in, ISO
- Rlim (ring finger protein, LIM domain interacting): acts upstream of or within, IGI with Ftx, Jpx PMID:24613346; IMP PMID:24613346 | involved in, IDA PMID:19945382; IBA; IEA; ISO
- Hdac3 (histone deacetylase 3): involved in, IMP PMID:25915022
- Brca1 (breast cancer 1, early onset): acts upstream of or within, IGI with Xist PMID:12419249
- Lbr (lamin B receptor): involved in, IMP PMID:25915022; IMP PMID:27492478
- Jarid2 (jumonji and AT-rich interaction domain containing 2): acts upstream of or within, IMP PMID:27892467
